1-alkyl-2-acetylglycerophosphocholine esterase activity
Candida parapsilosis CDC317, Gene Ontology annotations

Catalysis of the reaction: a 1-O-alkyl-2-acetyl-sn-glycero-3-phosphocholine + H2O = 1-O-alkyl-sn-glycero-3-phosphocholine + acetate + H+.

Identifier: GO:0003847
Synonyms: 1-alkyl-2-acetyl-sn-glycero-3-phosphocholine acetohydrolase activity; 2-acetyl-1-alkylglycerophosphocholine esterase activity
Parent terms: is a carboxylic ester hydrolase activity
Aspect: molecular function
Evidence codes: IEA electronic annotation

Genes annotated directly (1):
- CPAR2_210230 (uncharacterized protein): enables, IEA
